GO term: mating
Species: Homo sapiens
Database: Gene Ontology annotations
Description: The pairwise union of individuals for the purpose of sexual reproduction, ultimately resulting in the formation of zygotes.
Identifier: GO:0007618
Parent terms: is a multi-organism reproductive process; part of sexual reproduction
Aspect: biological process
Evidence codes: IEA electronic annotation; IMP mutant phenotype; ISS sequence or structural similarity; TAS traceable author statement

Genes annotated directly (2):
- IQUB (IQ motif and ubiquitin domain containing): involved in, IMP PMID:36355624; ISS; IEA
- OR2H2 (olfactory receptor family 2 subfamily H member 2): involved in, TAS PMID:7665158
